Organism: Homo sapiens
Source: Harmonizome dataset Pathway Commons Protein-Protein Interactions
Set type: interacting protein
Association: protein-protein associations from low-throughput or high-throughput protein-protein interaction data
Measurement: association by data aggregation

Genes (1):
CDC6

Gene list: B3GALNT1
beta-1,3-N-acetylgalactosaminyltransferase 1 (globoside blood group). This gene is a member of the beta-1,3-galactosyltransferase (beta3GalT) gene family. This family encodes type II membrane-bound glycoproteins with diverse enzymatic functions using different donor substrates (UDP-galactose and UDP-N-acetylglucosamine) and different acceptor sugars (N-acetylglucosamine, galactose, N-acetylgalactosamine). The beta3GalT genes are distantly related to the Drosophila Brainiac gene and have the protein coding sequence contained in a single exon. The beta3GalT proteins also contain conserved sequences not found in the beta4GalT or alpha3GalT proteins. The carbohydrate chains synthesized by these enzymes are designated as type 1, whereas beta4GalT enzymes synthesize type 2 carbohydrate chains. The ratio of type 1:type 2 chains changes during embryogenesis. By sequence similarity, the beta3GalT genes fall into at least two groups: beta3GalT4 and 4 other beta3GalT genes (beta3GalT1-3, beta3GalT5). The encoded protein of this gene does not use N-acetylglucosamine as an acceptor sugar at all. Multiple transcript variants that are alternatively spliced in the 5' UTR have been described; they all encode the same protein. [provided by RefSeq, Jul 2008] (NCBI Entrez Gene Database, 8706)
Link: http://www.ncbi.nlm.nih.gov/gene/8706
